TMEM186 (Homo sapiens): relations recorded in curated interaction databases

TMEM186 interacts with ATP11A (BioGRID) [PMID 33961781]; ATP6V0C (BioGRID) [PMID 33961781]; CD3G (BioGRID) [PMID 33961781]; CD53 (BioGRID) [PMID 33961781]; CMKLR1 (BioGRID) [PMID 33961781]; CMTM5 (BioGRID) [PMID 33961781]; CMTM8 (BioGRID) [PMID 33961781]; CRELD1 (BioGRID) [PMID 33961781]; CXCR4 (BioGRID) [PMID 33961781]; DNAJA3 (BioGRID) [PMID 33957083]; DSE (BioGRID) [PMID 33961781]; ECSIT (IntAct/BioGRID) [PMID 24344204]; EFNA5 (BioGRID) [PMID 33961781]; ERGIC3 (BioGRID) [PMID 26186194]; FADS3 (IntAct/BioGRID) [PMID 28514442, 33961781]; FFAR1 (BioGRID) [PMID 33961781]; FGFR3 (IntAct) [PMID 32814053]; GFAP (IntAct) [PMID 32814053]; GPC3 (BioGRID) [PMID 33961781]; GPR35 (BioGRID) [PMID 33961781]; HCST (BioGRID) [PMID 33961781]; HEATR3 (IntAct/BioGRID) [PMID 28514442, 33961781]; HTR3A (IntAct/BioGRID) [PMID 28514442, 33961781]; HTR3C (IntAct/BioGRID) [PMID 26186194, 28514442, 33961781]; IPPK (IntAct/BioGRID) [PMID 28514442, 33961781].
TMEM186 interacts with JPH3 (IntAct) [PMID 32814053]; KRTCAP3 (BioGRID) [PMID 33961781]; LAMP5 (BioGRID) [PMID 33961781]; LHFPL5 (BioGRID) [PMID 33961781]; LPAR1 (IntAct/BioGRID) [PMID 26186194, 28514442, 33961781]; MARCHF4 (BioGRID) [PMID 33961781]; MPPE1 (IntAct/BioGRID) [PMID 28514442, 33961781]; OMA1 (IntAct/BioGRID) [PMID 31617661]; OPRL1 (BioGRID) [PMID 33961781]; OR10H2 (BioGRID) [PMID 33961781]; PLPPR2 (BioGRID) [PMID 33961781]; POTEE (IntAct/BioGRID) [PMID 28514442, 33961781]; PTPN1 (BioGRID) [PMID 28675297]; PTPRN2 (BioGRID) [PMID 33961781]; RANBP6 (IntAct/BioGRID) [PMID 28514442, 33961781]; SDC2 (IntAct/BioGRID) [PMID 28514442, 33961781]; SDC4 (BioGRID) [PMID 33961781]; SLC22A18 (BioGRID) [PMID 33961781]; SLC24A5 (IntAct/BioGRID) [PMID 28514442, 33961781]; SLC39A4 (IntAct/BioGRID) [PMID 26186194, 28514442, 33961781]; SLC5A4 (BioGRID) [PMID 33961781]; SLC6A20 (BioGRID) [PMID 33961781]; SLC6A5 (BioGRID) [PMID 33961781]; SLC7A1 (IntAct/BioGRID) [PMID 28514442, 33961781]; SLC7A14 (BioGRID) [PMID 33961781].
TMEM186 interacts with SPPL2B (IntAct/BioGRID) [PMID 28514442, 33961781]; SYP (IntAct/BioGRID) [PMID 28514442]; TBXA2R (BioGRID) [PMID 33961781]; TM4SF20 (IntAct/BioGRID) [PMID 26186194, 28514442, 33961781]; TMEM171 (IntAct/BioGRID) [PMID 26186194, 28514442, 33961781]; TMEM95 (BioGRID) [PMID 33961781]; TNFRSF10C (BioGRID) [PMID 33961781]; TNNC2 (BioGRID) [PMID 33961781]; TSPAN1 (BioGRID) [PMID 33961781]; TSPAN10 (BioGRID) [PMID 33961781]; TSPAN15 (BioGRID) [PMID 33961781]; TSPAN5 (IntAct/BioGRID) [PMID 26186194, 28514442, 33961781]; TSPAN8 (BioGRID) [PMID 33961781]; TTYH1 (BioGRID) [PMID 33961781]; TUBGCP5 (IntAct/BioGRID) [PMID 28514442, 33961781]; UBQLN1 (IntAct) [PMID 32814053]; VIPR1 (BioGRID) [PMID 33961781]; VIPR2 (IntAct/BioGRID) [PMID 28514442, 33961781]; ZACN (BioGRID) [PMID 33961781]; ZDHHC12 (BioGRID) [PMID 33961781]; ZDHHC17 (IntAct/BioGRID) [PMID 24705354]; ZDHHC7 (IntAct/BioGRID) [PMID 26186194, 28514442, 33961781].
TMEM186 is in a complex with ACAD9 (IntAct) [PMID 14681455, 32320651]; COA1 (IntAct) [PMID 14681455, 32320651]; ECSIT (IntAct) [PMID 14681455, 32320651]; NDUFAF1 (IntAct) [PMID 14681455, 32320651]; TMEM126B (IntAct) [PMID 14681455, 32320651].